GO term: chromatin remodeling
Species: Danio rerio
Database: Gene Ontology annotations
Description: A dynamic process of chromatin reorganization resulting in changes to chromatin structure. These changes allow DNA metabolic processes such as transcriptional regulation, DNA recombination, DNA repair, and DNA replication.
Identifier: GO:0006338
Synonyms: chromatin modeling; chromatin modelling; chromatin remodelling
Parent terms: is a chromatin organization
Child terms with annotated genes: nucleosome organization (30); epigenetic regulation of gene expression (89); R-loop processing (2); transcription elongation-coupled chromatin remodeling (4); DNA repair-dependent chromatin remodeling (10)
Aspect: biological process
Evidence codes: IBA biological aspect of ancestor; IDA direct assay; IEA electronic annotation; IMP mutant phenotype; ISS sequence or structural similarity

Genes annotated directly (9):
- actl6a (actin like 6A): involved in, IBA; IEA
- chd1l (chromodomain helicase DNA binding protein 1 like): involved in, IEA; ISS; IBA
- chd5 (chromodomain helicase DNA binding protein 5): acts upstream of or within, IDA PMID:26092436 | involved in, IEA
- dpf3 (double PHD fingers 3): acts upstream of or within, ISS PMID:18765789
- msl1a (MSL complex subunit 1a): involved in, ISS; IBA
- mysm1 (Myb-like, SWIRM and MPN domains 1): involved in, ISS; IBA
- pou5f3 (POU domain, class 5, transcription factor 3): acts upstream of or within, IMP PMID:31940339; IMP PMID:35145080
- rbbp4 (retinoblastoma binding protein 4): involved in, ISS; IBA
- sox19b (SRY-box transcription factor 19b): acts upstream of or within, IMP PMID:31940339; IMP PMID:35145080

Genes annotated directly: involved in, IEA; IBA (11):
chd3 hira pbrm1 chd4b ino80 chd4a satb1b chd8 ino80c smarcb1a baz1b

Genes annotated directly: involved in, IEA (83):
prdm16, kmt2a, setd2, gtf3c4, mindy2, kdm5a, haspin, taf1, znhit1, cecr2, ezh2, ezh1, sirt5, padi2, kdm6a, baz1a, ehmt2, smarca5, kdm6al, kdm6bb, setd1bb, kmt2ba, setdb2, prdm2b, naa40,
kdm2bb, riox1, ep300a, arid1ab, setd7, smarca2, jmjd6, setd3, nsd3, kdm3b, kat5b, pbrm1l, ehmt1a, cdk10, smyd2b, setd1a, sirt3, usp16, kat14, kmt5b, ntmt1, smyd4, prkcbb, ercc6, hdac7a,
hdac9b, dot1l, crebbpa, prdm9, kmt5c, kmt2ca, arid1aa, ep300b, naa50, bptf, prdm6, setd1ba, smyd2a, cited1, jmjd1ca, satb2, kmt2bb, kdm6ba, arid1b, rad54l2, kmt2d, smyd3, kmt2cb, nsd2, meaf6,
crebbpb, smyd1a, smarca1, kdm8, jmjd1cb, si:dkey-103i16.6, ash1l, sirt1

Genes annotated directly: involved in, IBA (59):
kdm5c, brpf3a, vps72a, kdm7aa, gatad2ab, kdm5bb, jade3, brpf3b, phf8, arid2, npm2a, znf827, prmt6, chd9, prmt1, brd1b, kat2a, brd3a, npm1a, chd6, psip1a, kdm7ab, prmt2, ruvbl1, tada2a,
mllt10, hcfc2, npm1b, phf14, hcfc1b, kdm4aa, cfdp1, kat2b, kdm4ab, prmt8b, jarid2a, srcap, chtopa, kdm2aa, psip1b, jarid2b, jade1, prmt7, carm1, kdm2ab, chd7, phf2, vps72b, hdgfl2, hmgb1b,
rbbp7, tada2b, jade2, brd4, kdm5ba, ruvbl2, atrx, msl1b, gatad2b

Genes annotated directly: involved in, ISS (4):
- pcgf1 (polycomb group ring finger 1)
- zgc:162255 (zgc:162255)
- bmi1a (BMI1 proto-oncogene, polycomb ring finger a)
- waca (WW domain containing adaptor with coiled-coil a)

Further genes annotated to more specific terms (116):
- alx4a (ALX homeobox 4a)
- apex1 (apurinic/apyrimidinic endodeoxyribonuclease 1)
- arb2a (ARB2 cotranscriptional regulator A)
- atf7ip (activating transcription factor 7 interacting protein)
- babam1 (BRISC and BRCA1 A complex member 1)
- bahd1 (bromo adjacent homology domain containing 1)
- bap1 (BRCA1 associated deubiquitinase 1)
- baz2a (bromodomain adjacent to zinc finger domain, 2A)
- baz2ba (bromodomain adjacent to zinc finger domain, 2Ba)
- bend3 (BEN domain containing 3)
- bmi1b (BMI1 proto-oncogene, polycomb ring finger b)
- cbx1a (chromobox 1a)
- cbx3a (chromobox 3a)
- chaf1a (chromatin assembly factor 1, subunit A (p150))
- chaf1b (chromatin assembly factor 1, subunit B)
- chd1 (chromodomain helicase DNA binding protein 1)
- chd2 (chromodomain helicase DNA binding protein 2)
- ctps1a (CTP synthase 1a)
- dnmt1 (DNA methyltransferase 1)
- dnmt3bb.2 (DNA methyltransferase 3 beta, tandem duplicate b.2)
- eed (embryonic ectoderm development)
- ehmt1b (euchromatic histone lysine methyltransferase 1b)
- glyr1 (glyoxylate reductase 1 homolog (Arabidopsis))
- h1l1 (H1 linker histone-like 1)
- h2ax (H2A.X variant histone)
- h2az2a (H2A.Z variant histone 2a)
- hdac1 (histone deacetylase 1)
- hdac11 (histone deacetylase 11)
- hdac12 (histone deacetylase 12)
- hdac3 (histone deacetylase 3)
- hdac4 (histone deacetylase 4)
- hdac5 (histone deacetylase 5)
- hdac7b (histone deacetylase 7b)
- hdac8 (histone deacetylase 8)
- hist1h2a10 (histone cluster 1 H2A family member 10)
- hist2h3c (histone cluster 2, H3c)
- hist2h3ca1 (histone 2, H3ca1)
- histh1l3 (histone H1 like 3)
- hoxb1b (homeobox B1b)
- hp1bp3 (heterochromatin protein 1, binding protein 3)
- hpf1 (histone PARylation factor 1)
- kat6a (lysine acetyltransferase 6A)
- kat6b (lysine acetyltransferase 6B)
- kat8 (lysine acetyltransferase 8)
- kdm1a (lysine demethylase 1a)
- kdm1b (lysine demethylase 1B)
- kmt5aa (lysine methyltransferase 5Aa)
- kmt5ab (lysine methyltransferase 5Ab)
- macroh2a1 (macroH2A.1 histone)
- mbd1a (methyl-CpG binding domain protein 1a)
- mbd1b (methyl-CpG binding domain protein 1b)
- mettl23 (methyltransferase 23, arginine)
- naa60 (N-alpha-acetyltransferase 60, NatF catalytic subunit)
- nap1l1 (nucleosome assembly protein 1-like 1)
- nap1l4a (nucleosome assembly protein 1-like 4a)
- nap1l4b (nucleosome assembly protein 1-like 4b)
- nbn (nibrin)
- nsd1a (nuclear receptor binding SET domain protein 1a)
- nsd1b (nuclear receptor binding SET domain protein 1b)
- phf19 (PHD finger protein 19)
- piwil1 (piwi-like RNA-mediated gene silencing 1)
- piwil2 (piwi-like RNA-mediated gene silencing 2)
- pphln1 (periphilin 1)
- primpol (primase and polymerase (DNA-directed))
- rnf168 (ring finger protein 168)
- rnf2 (ring finger protein 2)
- rnf8 (ring finger protein 8, E3 ubiquitin protein ligase)
- rsf1a (remodeling and spacing factor 1a)
- sart3 (spliceosome associated factor 3, U4/U6 recycling protein)
- setdb1a (SET domain bifurcated histone lysine methyltransferase 1a)
- setdb1b (SET domain bifurcated histone lysine methyltransferase 1b)
- shprh (SNF2 histone linker PHD RING helicase)
- si:ch1073-153i20.5 (si:ch1073-153i20.5)
- si:ch1073-159d7.5 (si:ch1073-159d7.5)
- si:ch211-103n10.5 (si:ch211-103n10.5)
- si:ch211-113a14.18 (si:ch211-113a14.18)
- si:ch211-113a14.24 (si:ch211-113a14.24)
- si:ch73-368j24.11 (si:ch73-368j24.11)
- si:ch73-368j24.12 (si:ch73-368j24.12)
- si:ch73-41e3.7 (si:ch73-41e3.7)
- si:dkey-23a13.17 (si:dkey-23a13.17)
- sirt2 (sirtuin 2 (silent mating type information regulation 2, homolog) 2 (S. cerevisiae))
- sirt7 (sirtuin 7)
- smarcad1a (SNF2 related chromatin remodeling ATPase with DExD box 1a)
- smarcad1b (SNF2 related chromatin remodeling ATPase with DExD box 1b)
- smyd5 (SMYD family member 5)
- spty2d1 (SPT2 chromatin protein domain containing 1)
- stpg1 (sperm-tail PG-rich repeat containing 1)
- stpg4 (sperm-tail PG-rich repeat containing 4)
- supt4h1 (SPT4 homolog, DSIF elongation factor subunit)
- supt6h (SPT6 homolog, histone chaperone and transcription elongation factor)
- suv39h1a (SUV39H1 histone lysine methyltransferase a)
- suv39h1b (SUV39H1 histone lysine methyltransferase b)
- suz12a (SUZ12 polycomb repressive complex 2 subunit a)
- suz12b (SUZ12 polycomb repressive complex 2 subunit b)
- tasor2 (transcription activation suppressor family member 2)
- tasora (transcription activation suppressor a)
- tasorb (transcription activation suppressor b)
- tdg.2 (thymine DNA glycosylase, tandem duplicate 2)
- tdrd1 (tudor domain containing 1)
- tdrd3 (tudor domain containing 3)
- tdrd5 (tudor domain containing 5)
- tdrd9 (tudor domain containing 9)
- tet1 (tet methylcytosine dioxygenase 1)
- tet2 (tet methylcytosine dioxygenase 2)
- tet3 (tet methylcytosine dioxygenase 3)
- trip12 (thyroid hormone receptor interactor 12)
- trrap (transformation/transcription domain-associated protein)
- uhrf1 (ubiquitin-like with PHD and ring finger domains 1)
- uimc1 (ubiquitin interaction motif containing 1)
- vrk1 (VRK serine/threonine kinase 1)
- zgc:110216 (zgc:110216)
- znf335 (zinc finger protein 335)
- znf644a (zinc finger protein 644a)
- znf644b (zinc finger protein 644b)
- znfx1 (zinc finger, NFX1-type containing 1)
